Organism: Caenorhabditis elegans
Source: Gene Ontology annotations
Aspect: biological process
Evidence codes: IBA biological aspect of ancestor; IEA electronic annotation; IMP mutant phenotype

Genes annotated directly (6):
- acdh-6 (putative acyl-CoA dehydrogenase 6): involved in, IEA
- bcat-1 (Branched-chain-amino-acid aminotransferase, cytosolic): involved in, IMP PMID:26620638
- ivd-1 (Isovaleryl-CoA dehydrogenase, mitochondrial): involved in, IBA; IEA
- mccc-1 (Methylcrotonoyl-CoA carboxylase subunit alpha, mitochondrial): involved in, IMP PMID:39117959
- mccc-2 (putative methylcrotonoyl-CoA carboxylase beta chain, mitochondrial): involved in, IBA; IEA
- Y71G12B.10 (hydroxymethylglutaryl-CoA lyase): involved in, IBA

GO term: L-leucine catabolic process
The chemical reactions and pathways resulting in the breakdown of L-leucine.
Identifier: GO:0006552
Synonyms: L-leucine breakdown; L-leucine catabolism; L-leucine degradation
Parent terms: is a L-leucine metabolic process; is a branched-chain amino acid catabolic process; is a proteinogenic amino acid catabolic process
